Organism: Homo sapiens
Source: MSigDB 2026.2.Hs, GO biological process

Members (38):
- LIMA1 (LIM domain and actin binding 1)
- FOLH1 (folate hydrolase 1)
- AKR1C1 (aldo-keto reductase family 1 member C1)
- F11R (F11 receptor)
- ABCG8 (ATP binding cassette subfamily G member 8)
- EPB41 (erythrocyte membrane protein band 4.1)
- FABP2 (fatty acid binding protein 2)
- SLC35G1 (solute carrier family 35 member G1)
- KCNQ1 (potassium voltage-gated channel subfamily Q member 1)
- LDLR (low density lipoprotein receptor)
- NPC1 (NPC intracellular cholesterol transporter 1)
- LPCAT3 (lysophosphatidylcholine acyltransferase 3)
- VIL1 (villin 1)
- UGCG (UDP-glucose ceramide glucosyltransferase)
- CLDN2 (claudin 2)
- TMEM237 (transmembrane protein 237)
- ADRA2A (adrenoceptor alpha 2A)
- CYP8B1 (cytochrome P450 family 8 subfamily B member 1)
- TJP2 (tight junction protein 2)
- CLDN15 (claudin 15)
- HEPH (hephaestin)
- EZR (ezrin)
- PRAP1 (proline rich acidic protein 1)
- LEP (leptin)
- NPC1L1 (NPC1 like intracellular cholesterol transporter 1)
- SOAT2 (sterol O-acyltransferase 2)
- ABCG5 (ATP binding cassette subfamily G member 5)
- PLS1 (plastin 1)
- SLC26A6 (solute carrier family 26 member 6)
- SLC52A3 (solute carrier family 52 member 3)
- SLC2A5 (solute carrier family 2 member 5)
- CD36 (CD36 molecule (CD36 blood group))
- SLC13A2 (solute carrier family 13 member 2)
- ENPP7 (ectonucleotide pyrophosphatase/phosphodiesterase 7)
- SLC5A1 (solute carrier family 5 member 1)
- SLC46A1 (solute carrier family 46 member 1)
- HAMP (hepcidin antimicrobial peptide)
- CEL (carboxyl ester lipase)

Set: GOBP_INTESTINAL_ABSORPTION
intestinal absorption
Exact source: GO:0050892
